Gene list: Acute promyelocytic leukemia
Species: Homo sapiens
Database: Enrichr library Rare Diseases GeneRIF Gene Lists
Set type: genes associated with a disease
Resource: https://www.ncbi.nlm.nih.gov/gene/about-generif

Genes (145):
STAT5A, IDH2, RXRA, F3, SALL4, TERT, IRF8, TRADD, S100A10, ID2, ID1, IL6, CXCR4, CYP26A1, CDKN2A, MECOM, HOXA7, GINS2, DTNA, CFLAR, ASB2, HK3, DAPK1, ANXA1, G0S2,
MAPK3, ANXA2, ICAM1, NUMA1, PLAUR, STAT3, MAPK8, RARB, ABCB1, TNFSF10, HIPK2, PRAME, CDKN1B, PRKCD, ITGAM, TGFB1, ELANE, TP53, CAT, DNMT3A, CTNNBIP1, TNFRSF10A, LGALS3, AQP9, RARG,
HFE, MIR181B1, BCL2L1, BCL2L11, IDH1, KMT2A, IRF1, MIR146A, FLNA, PTGS2, CSF3, CBL, ZBTB16, BIRC5, MIR126, CEBPA, TNFRSF10B, EP300, RUNX1, NPM1, UBA7, CD34, S100A9, ABCC1, PTEN,
CEBPB, PCGF2, MTOR, MIR181A1, STAT1, CDKN1A, PAWR, CD44, WT1, SPI1, RAF1, KDM3B, CCDC26, BCL2, GATA2, NFKB1, TNF, IFIT3, CD14, PAX5, MAPK1, TP73, NOTCH1, KLF5, MYC,
PRAM1, SIRT1, RARA, PLSCR1, BCR, NUP98, BAX, AKT1, IL1B, MIR125B1, HOTAIRM1, ANPEP, HDAC3, CCL2, DAXX, MIRLET7C, NFE2L2, GSTP1, SIAH2, SUMO1, ITGA4, FLT3, STAT5B, NCAM1, CEBPE,
PHB2, NCOR1, FAS, NCOR2, TOP1, PML, MIR100, LEF1, CHEK2, ABL1, FOXO3, KIT, PTK2B, MAPK14, RNF4, VAV1, XIAP, FOS, STAT2, HIF1A
